uterine cervical neoplasms
Homo sapiens, Harmonizome dataset GAD Gene-Disease Associations

Set type: disease
Association: gene-disease associations curated from genetic association studies
Measurement: genetic association by data aggregation from genome-wide association and other genetic association studies

Genes (14):
GSTM3, PSMB8, IL18, XRCC1, NBN, IL1B, CCND1, GSTT1, TAP2, TP53, PSMB9, TAP1, GSTM1, FAS
